sodium:phosphate symporter activity
Sus scrofa, Gene Ontology annotations

Enables the transfer of a solute or solutes from one side of a membrane to the other according to the reaction: Na+(out) + phosphate(out) = Na+(in) + phosphate(in).

Identifier: GO:0005436
Synonyms: sodium/phosphate symporter activity
Parent terms: is a phosphate transmembrane transporter activity; is a solute:sodium symporter activity
Aspect: molecular function
Evidence codes: IBA biological aspect of ancestor; IEA electronic annotation

Genes annotated directly (5):
- SLC17A8 (solute carrier family 17 member 8): enables, IEA
- SLC20A2 (solute carrier family 20 member 2): enables, IBA; IEA
- SLC34A1 (solute carrier family 34 member 1): enables, IEA; IBA
- SLC34A2 (solute carrier family 34 member 2): enables, IEA; IBA
- SLC34A3 (solute carrier family 34 member 3): enables, IEA; IBA
